GO term: response to hydroxyisoflavone
Species: Homo sapiens
Database: Gene Ontology annotations
Description: Any process that results in a change in state or activity of a cell or an organism (in terms of movement, secretion, enzyme production, gene expression, etc.) as a result of a hydroxyisoflavone stimulus.
Identifier: GO:0033594
Parent terms: is a response to phenylpropanoid; is a response to ketone
Child terms with annotated genes: response to genistein (5); cellular response to hydroxyisoflavone (2)
Aspect: biological process
Evidence codes: IEA electronic annotation

Genes annotated directly (1):
- BGLAP (bone gamma-carboxyglutamate protein): involved in, IEA

Further genes annotated to more specific terms (5):
CYP1A1, F7, MMP14, OXT, UGT3A2
